vulva cancer
Homo sapiens, Harmonizome dataset DISEASES Text-mining Gene-Disease Association Evidence Scores

Set type: disease
Association: gene-disease associations from automated text-mining of biomedical literature
Measurement: association by text-mining

Genes (98):
- TP53 (tumor protein p53)
- CDKN2A (cyclin dependent kinase inhibitor 2A)
- ZNF652 (zinc finger protein 652)
- PIP (prolactin induced protein)
- KRT13 (keratin 13)
- KRT7 (keratin 7)
- KRT20 (keratin 20)
- SCN10A (sodium voltage-gated channel alpha subunit 10)
- EGFR (epidermal growth factor receptor)
- NHERF2 (NHERF family PDZ scaffold protein 2)
- RREB1 (ras responsive element binding protein 1)
- RRAS (RAS related)
- ANKRD11 (ankyrin repeat domain 11)
- CD6 (CD6 molecule)
- CA9 (carbonic anhydrase 9)
- PERP (p53 apoptosis effector related to PMP22)
- ERBB2 (erb-b2 receptor tyrosine kinase 2)
- ZC3H12D (zinc finger CCCH-type containing 12D)
- FABP5 (fatty acid binding protein 5)
- NMS (neuromedin S)
- OR2AG1 (olfactory receptor family 2 subfamily AG member 1)
- CD34 (CD34 molecule)
- ATF1 (activating transcription factor 1)
- FSCN1 (fascin actin-bundling protein 1)
- CCND1 (cyclin D1)
- MIR100 (microRNA 100)
- IFNA1 (interferon alpha 1)
- CSTA (cystatin A)
- HLA-E (major histocompatibility complex, class I, E)
- UPK3A (uroplakin 3A)
- DSC3 (desmocollin 3)
- SLC10A2 (solute carrier family 10 member 2)
- KRT15 (keratin 15)
- EFNA1 (ephrin A1)
- IVL (involucrin)
- CD44 (CD44 molecule (IN blood group))
- NHS (NHS actin remodeling regulator)
- TFG (trafficking from ER to golgi regulator)
- CA12 (carbonic anhydrase 12)
- CXCR4 (C-X-C motif chemokine receptor 4)
- KRT8 (keratin 8)
- GP5 (glycoprotein V platelet)
- TYMP (thymidine phosphorylase)
- EWSR1 (EWS RNA binding protein 1)
- CLDN3 (claudin 3)
- MKI67 (marker of proliferation Ki-67)
- HPD (4-hydroxyphenylpyruvate dioxygenase)
- RNASEH2A (ribonuclease H2 subunit A)
- MLANA (melan-A)
- ROCK1P1 (Rho associated coiled-coil containing protein kinase 1 pseudogene 1)
- MCRIP2 (MAPK regulated corepressor interacting protein 2)
- SFN (stratifin)
- MIR223 (microRNA 223)
- JUP (junction plakoglobin)
- ROCK1 (Rho associated coiled-coil containing protein kinase 1)
- CDKN1A (cyclin dependent kinase inhibitor 1A)
- PGR (progesterone receptor)
- MFGE8 (milk fat globule EGF and factor V/VIII domain containing)
- PENK (proenkephalin)
- CHKA (choline kinase alpha)
- PTGS2 (prostaglandin-endoperoxide synthase 2)
- RBL2 (RB transcriptional corepressor like 2)
- FGF4 (fibroblast growth factor 4)
- ZNF135 (zinc finger protein 135)
- CASP2 (caspase 2)
- CLDN5 (claudin 5)
- ESR1 (estrogen receptor 1)
- SLC17A5 (solute carrier family 17 member 5)
- RPS6 (ribosomal protein S6)
- PTHLH (parathyroid hormone like hormone)
- MDK (midkine)
- LGALS4 (galectin 4)
- HRAS (HRas proto-oncogene, GTPase)
- EPHA2 (EPH receptor A2)
- TGFB1 (transforming growth factor beta 1)
- CD4 (CD4 molecule)
- CDKN1C (cyclin dependent kinase inhibitor 1C)
- CD99 (CD99 molecule (Xg blood group))
- MICA (MHC class I polypeptide-related sequence A)
- CD86 (CD86 molecule)
- PTPRC (protein tyrosine phosphatase receptor type C)
- MIB1 (MIB E3 ubiquitin protein ligase 1)
- F8 (coagulation factor VIII)
- ITGA2 (integrin subunit alpha 2)
- MYC (MYC proto-oncogene, bHLH transcription factor)
- AR (androgen receptor)
- APOLD1 (apolipoprotein L domain containing 1)
- FOXP3 (forkhead box P3)
- EIF2AK3 (eukaryotic translation initiation factor 2 alpha kinase 3)
- TYR (tyrosinase)
- CDK2 (cyclin dependent kinase 2)
- CDH1 (cadherin 1)
- NRAS (NRAS proto-oncogene, GTPase)
- KRAS (KRas proto-oncogene, GTPase)
- CLDN7 (claudin 7)
- GUSB (glucuronidase beta)
- S100A8 (S100 calcium binding protein A8)
- MMP12 (matrix metallopeptidase 12)
